Gene set: embryonic heart tube development
Species: Homo sapiens
Database: Harmonizome dataset GO Biological Process Annotations 2015
Description: The process whose specific outcome is the progression of the embryonic heart tube over time, from its formation to the mature structure. The heart tube forms as the heart rudiment from the heart field. (Gene Ontology, GO_0035050)
Link: http://amigo.geneontology.org/amigo/term/GO:0035050
Set type: biological process

Genes (16):
SOX17, SLC8A1, NKX2-5, HAND1, NDRG4, HHEX, GJA5, SOX18, NCKAP1, FOXC2, IFT54, IFT122, NKX2-6, MED1, FOXC1, CTNNB1
